Pseudantechinus woolleyae: curated Gene Ontology annotations
Source: UniProt-GOA
Evidence codes: ISS sequence or structural similarity

mitochondrial inner membrane (cellular component, GO:0005743)
- MT-CYB (Cytochrome b): located in, ISS
